Phenotype: thick semilunar valve
Species: Mus musculus
Database: Mouse Genome Informatics, Mammalian Phenotype annotations of single-gene genotypes
Description: an increase in the ratio of a semilunar valve wall thickness to its corresponding arterial wall thickness
Identifier: MP:0031584
Synonyms: increased semi-lunar valve thickness; increased semilunar valve thickness; thick outflow tract valve; thick semi-lunar valve; thickened semi-lunar valve; thickened semilunar valve
Parent terms: is a abnormal semilunar valve morphology
Child terms with annotated genes: thick aortic valve (29); thick pulmonary valve (17)

Genes whose perturbation gives this phenotype (3):
- Gja1 (gap junction protein, alpha 1): Gja1<W45X>/Gja1<W45X> PMID:15548583
- Hey2 (hairy/enhancer-of-split related with YRPW motif 2): Hey2<tm1Kkb>/Hey2<tm1Kkb> PMID:23288164
- Fgfrl1 (fibroblast growth factor receptor-like 1): Fgfrl1<tm1.1Ptew>/Fgfrl1<tm1.1Ptew> PMID:19383940

Further genes annotated to more specific terms (29):
- Ackr3 (atypical chemokine receptor 3)
- Actn2 (actinin alpha 2)
- Adam17 (a disintegrin and metallopeptidase domain 17)
- Adam19 (ADAM metallopeptidase domain 19)
- Adamts19 (ADAM metallopeptidase with thrombospondin type 1 motif 19)
- b2b1297Clo
- Cyp26b1 (cytochrome P450, family 26, subfamily b, polypeptide 1)
- Efna1 (ephrin A1)
- Efnb2 (ephrin B2)
- Egfr (epidermal growth factor receptor)
- Egr2 (early growth response 2)
- Foxc1 (forkhead box C1)
- Galnt1 (polypeptide N-acetylgalactosaminyltransferase 1)
- Gata4 (GATA binding protein 4)
- Hbegf (heparin-binding EGF-like growth factor)
- Idua (iduronidase, alpha-L)
- Klf3 (Kruppel-like transcription factor 3 (basic))
- Kras (Kras proto-oncogene, GTPase)
- Nkx2-5 (NK2 homeobox 5)
- Notch1 (notch 1)
- Ntf3 (neurotrophin 3)
- Plce1 (phospholipase C, epsilon 1)
- Rbpj (recombination signal binding protein for immunoglobulin kappa J region)
- Sos1 (SOS Ras/Rac guanine nucleotide exchange factor 1)
- Tgfb2 (transforming growth factor, beta 2)
- Tnf (tumor necrosis factor)
- Vgll4 (vestigial like family member 4)
- Xlch
- Zfpm2 (zinc finger protein, multitype 2)
